autosomal recessive intellectual developmental disorder 48
Rattus norvegicus, Alliance of Genome Resources disease annotations

An autosomal recessive intellectual developmental disorder that has material basis in homozygous mutation in the SLC6A17 gene on chromosome 1p13.

Identifier: DOID:0081212
Synonyms: mental retardation, autosomal recessive 48; MRT48; PROGRESSIVE ESSENTIAL TREMOR-SPEECH IMPAIRMENT-FACIAL DYSMORPHISM-INTELLECTUAL DISABILITY-ABNORMAL BEHAVIOR SYNDROME; SLC6A17-RELATED CONDITION
Parent terms: is a autosomal recessive intellectual developmental disorder
Evidence codes: IEA electronic annotation

Associated genes (1):
- Slc6a17 (solute carrier family 6 member 17): implicated via orthology, IEA based on SLC6A17 (Hsa)
